# Low Grade Endometrial Stromal Sarcoma

Organism: Homo sapiens
Source: DisGeNET, all sources
Class: Neoplastic Process

Score below 0.1, mostly text-mined (14):
JAZF1 SUZ12 CYP19A1 PHF1 YWHAE CCND2 FABP3 MDM2 SFRP4 EPC2 MBTD1 BCOR MEAF6 EZHIP

UMLS: C0334486
